Organism: Rattus norvegicus
Source: Gene Ontology annotations
Aspect: biological process
Evidence codes: IEA electronic annotation; IEP expression pattern; ISO sequence orthology; ISS sequence or structural similarity

Genes annotated directly (8):
- Asl (argininosuccinate lyase): involved in, IEP PMID:9618389
- Ass1 (argininosuccinate synthase 1): involved in, IEP PMID:9618389
- Disp1 (dispatched RND transporter family member 1): involved in, ISO
- Kcnab1 (potassium voltage-gated channel subfamily A regulatory beta subunit 1): involved in, IEP PMID:12652645
- Msc (musculin): involved in, ISO
- Stra6 (signaling receptor and transporter of retinol STRA6): involved in, ISO
- Tcf21 (transcription factor 21): involved in, ISS; IEA; ISO
- Wt1 (WT1 transcription factor): involved in, ISS; ISO

Genes annotated directly: acts upstream of or within, ISO (4):
- Fgfrl1 (fibroblast growth factor receptor-like 1)
- Fkrp (fukutin related protein)
- Mnx1 (motor neuron and pancreas homeobox 1)
- Myt1 (myelin transcription factor 1)

GO term: diaphragm development
The progression of the diaphragm over time from its initial formation to the mature structure. The diaphragm is a skeletal muscle that is responsible for contraction and expansion of the lungs.
Identifier: GO:0060539
Parent terms: is a skeletal muscle organ development; part of respiratory system development
